Organism: Mus musculus
Source: Gene Ontology annotations
Aspect: biological process
Evidence codes: IDA direct assay; IMP mutant phenotype

Genes annotated directly (3):
- Frmpd1 (FERM and PDZ domain containing 1): acts upstream of or within, IMP PMID:36787362
- Rgs9 (regulator of G-protein signaling 9): acts upstream of or within, IDA PMID:23555598
- Gnb5 (guanine nucleotide binding protein (G protein), beta 5): acts upstream of or within, IDA PMID:23555598

GO term: light adaption
The ability of a photoreceptor to adjust to varying levels of light.
Identifier: GO:0036367
Parent terms: is a response to light intensity
